Disease: Secondary malignant neoplasm of bone marrow
Species: Homo sapiens
Database: DisGeNET, all sources
UMLS: C0346979
Class: Neoplastic Process

Score below 0.1, mostly text-mined (12):
CXCL12 MYCN SMUG1 CDH17 ERBB2 KNG1 KRT19 ABCB1 SMS TAC1 PRAF2 MIR25
